# cellulitis; obesity

Organism: Homo sapiens
Source: Harmonizome dataset GAD Gene-Disease Associations
Set type: disease
Association: gene-disease associations curated from genetic association studies
Measurement: genetic association by data aggregation from genome-wide association and other genetic association studies

disease cluster belonging to disease group metabolic (Genetic Association Database)

Genes (15):
- ADIPOQ (adiponectin, C1Q and collagen domain containing)
- TLR4 (toll like receptor 4)
- IL1A (interleukin 1 alpha)
- HIF1A (hypoxia inducible factor 1 subunit alpha)
- LDLR (low density lipoprotein receptor)
- NOS3 (nitric oxide synthase 3)
- CETP (cholesteryl ester transfer protein)
- TGFB1 (transforming growth factor beta 1)
- ESR1 (estrogen receptor 1)
- ACE (angiotensin I converting enzyme)
- TGFB2 (transforming growth factor beta 2)
- PPARG (peroxisome proliferator activated receptor gamma)
- APOE (apolipoprotein E)
- ESR2 (estrogen receptor 2)
- ADIPOR1 (adiponectin receptor 1)
